# 22q11.2 deletion syndrome

Organism: Homo sapiens
Source: Enrichr library Rare Diseases GeneRIF Gene Lists
Set type: genes associated with a disease
Resource: https://www.ncbi.nlm.nih.gov/gene/about-generif

Genes (74):
PRKD1, GABBR1, RASL10A, LZTR1, SOX3, GP1BB, PARP1, GATA3, PRODH, TBX5, PDCD4, DROSHA, TBX1, MIR338, VEGFA, SHH, TARBP1, TFCP2, CRKL, SALL4, RTN4R, TP63, DEL22Q11.2, KDM7A, PI4KA,
PRDM1, JMJD1C, CHD7, HIRA, TNFRSF10B, CXCL10, SRY, PRKRA, MZB1, MIR17HG, ESS2, NRP1, SLC2A3, SCARF2, GATA2, IKZF2, DUP22Q11.2, MIR499A, ADORA2A, DGCR6, CELF2, MIR185, TARBP2, AGO1, JAG1,
ZDHHC8, MIR155, SLC25A1, AGO2, PLXNA2, UFD1, MED15, RREB1, IL7, LRRK2, NKX2-6, SNAP29, MAPK1, RIOX2, COMT, DGCR8, MED13L, LDOC1, GNB1L, MIR21, TARDBP, DICER1, TBX3, DGCR6L
